pag-3 (Zinc finger protein GFI1 homolog pag-3)
Caenorhabditis elegans, TFLink, small- and large-scale evidence

Targets (74):
aqp-2 atad-3 atn-1 cdc-14 ced-11 clik-1 col-117 col-160 col-42 col-93 csq-1 ctsa-1.1 cyc-2.1 dnj-28 eef-1A.1 eel-1 ekl-4 emb-1 gei-15 grl-11 hda-11 idhg-2 immt-1 kin-1 lars-1
lec-5 lect-2 lev-11 lgc-34 lin-15B mai-1 maph-1.1 mdh-1 mup-2 mup-4 ncs-4 nep-25 nhr-87 nrde-2 nrde-4 pat-10 peb-1 pqn-22 prp-19 ptr-24 ran-4 rfc-4 rpl-11.2 rpl-15 rpl-18A
rps-20 rsr-1 sca-1 sir-2.2 slrp-1 snrp-40.1 spc-1 spe-48 sre-23 sri-5 supr-1 tln-1 tnt-2 ttc-4 txt-13 ufd-3 unc-112 unc-15 unc-27 unc-49 unc-54 unc-97 ztf-17 zyx-1
